Disease: Vitelliform Macular Dystrophy 3
Species: Rattus norvegicus
Database: Rat Genome Database disease ontology annotations
Identifier: DOID:9007965
Synonyms: adult-onset foveomacular dystrophies; adult-onset foveomacular dystrophy; ADULT ONSET VITELLIFORM DYSTROPHY; Adult Onset Vitelliform Macular Dystrophy; AOFMD; AVMD
Parent terms: is a vitelliform macular dystrophy
Evidence codes: ISO sequence orthology

Genes annotated directly (2):
- Impg2 (interphotoreceptor matrix proteoglycan 2): ISO from ClinVar
- Prph2 (peripherin 2): ISO from OMIM; ISO from ClinVar PMID:11139241
